Organism: Candida parapsilosis CDC317
Source: Gene Ontology annotations
Aspect: biological process
Evidence codes: IEA electronic annotation

Genes annotated directly (2):
- BNR1 (Bnr1p): acts upstream of or within, IEA
- BNI1 (formin): acts upstream of or within, IEA

Further genes annotated to more specific terms (266):
ACC1, ACF2, ACT1, AFL1, ARC15, ARC18, ARC19, ARC35, ARC40, ARE2, ARP3, ARP8, ASE1, ASF1, ASH2, AUT7, BDF1, BPH1, BRF1, BRN1, BUB1, BZZ1, CAS5, CBK1, CDC10,
CDC14, CDC23, CDC28, CDC45, CDC5, CDC68, CHL4, CHO1, CLB2, CMD1, COF1, CPAR2_100410, CPAR2_100890, CPAR2_101090, CPAR2_102190, CPAR2_102620, CPAR2_102720, CPAR2_103020, CPAR2_103040, CPAR2_104330, CPAR2_104480, CPAR2_104700, CPAR2_104740, CPAR2_105280, CPAR2_106020,
CPAR2_106280, CPAR2_107070, CPAR2_107490, CPAR2_107730, CPAR2_108100, CPAR2_108750, CPAR2_109360, CPAR2_110050, CPAR2_200420, CPAR2_201070, CPAR2_201100, CPAR2_201560, CPAR2_201680, CPAR2_202320, CPAR2_203840, CPAR2_204010, CPAR2_204310, CPAR2_204410, CPAR2_204760, CPAR2_205480, CPAR2_205920, CPAR2_206890, CPAR2_207470, CPAR2_207660, CPAR2_208780,
CPAR2_211300, CPAR2_212200, CPAR2_212240, CPAR2_212580, CPAR2_212950, CPAR2_212980, CPAR2_213000, CPAR2_213490, CPAR2_214020, CPAR2_300410, CPAR2_300510, CPAR2_303160, CPAR2_303230, CPAR2_303950, CPAR2_400170, CPAR2_400520, CPAR2_402210, CPAR2_402530, CPAR2_405070, CPAR2_405130, CPAR2_405720, CPAR2_406290, CPAR2_406860, CPAR2_407590, CPAR2_500790,
CPAR2_501090, CPAR2_501200, CPAR2_501980, CPAR2_502370, CPAR2_502520, CPAR2_502530, CPAR2_502540, CPAR2_600670, CPAR2_601400, CPAR2_601990, CPAR2_602790, CPAR2_602800, CPAR2_700340, CPAR2_701740, CPAR2_701960, CPAR2_702230, CPAR2_702860, CPAR2_703140, CPAR2_703940, CPAR2_800380, CPAR2_800580, CPAR2_800920, CPAR2_800980, CPAR2_801150, CPAR2_801160,
CPAR2_803250, CPAR2_803900, CPAR2_804530, CPAR2_805460, CPAR2_805730, CPAR2_805780, CPAR2_806430, CPAR2_807480, CRH11, DDC1, DLH1, DNM1, DPB2, EAF3, END3, ENG1, ERF1, ESA1, FAS2, FEN12, FKS1, FLC2, GCN5, HAC1, HAT1,
HDA1, HET1, HHO1, HHT2, HHT21, HIR1, HOF1, HOS2, HRR25, HSE1, HSP90, HST2, HST3, HTA2, HTA3, IPL1, IQG1, ISU1, KAR5, KIN2, KIN3, KRE1, LAG1, LRO1, MCD1,
MLC1, MPH1, MPS1, MRE11, MRT4, MSH2, MSH3, MSH6, MSS51, MYO2, MYO5, NIP7, NUF2, OLE1, PDS5, PEX1, PEX3, PEX7, PFY1, PGA1, PGA4, PGA63, PMR1, PMS1, POB3,
POL2, PPH21, PRM1, RAD1, RAD32, RAD50, RAD51, RAD54, RAD6, RFA1, RGD1, RHO2, RHO3, RPD31, RPS28B, RRP6, RVS161, SAC6, SCO1, SCP1, SEC14, SEC23, SEC8, SIN3, SKP1,
SMC1, SMC2, SMC3, SMC4, SMD3, SMP2, SMT3, SNF2, SPO11, SPT5, SPT6, SRV2, SSO2, SUA71, SUP35, TBF1, TEL1, TEN1, TIP120, TOP2, TPD3, TPM2, TUB1, TUB2, TUB4,
USO1, UTR2, VAN1, VPS1, VPS17, VPS22, VPS27, VPS34, VPS4, WAL1, XOG1, YCS4, YDJ1, YFH1, YPT31, YPT72

GO term: cellular component organization
A process that results in the assembly, arrangement of constituent parts, or disassembly of a cellular component.
Identifier: GO:0016043
Synonyms: cell organisation; cellular component organisation at cellular level; cellular component organisation in other organism; cellular component organization at cellular level; cellular component organization in other organism
Parent terms: is a cellular component organization or biogenesis
Child terms with annotated genes: chromatin organization (51); organelle organization (168); endomembrane system organization (25); cellular component disassembly (8); cellular component assembly (115); microtubule organizing center organization (5); regulation of cellular component size (5); cellular anatomical entity morphogenesis (12); protein-containing complex organization (58); cellular component maintenance (1); actin cortical patch organization (7); external encapsulating structure organization (12); membrane organization (41); supramolecular fiber organization (19)
